Organism: Homo sapiens
Source: Harmonizome dataset HMDB Metabolites of Enzymes
Set type: metabolite
Association: protein-metabolite associations by manual literature curation
Measurement: association by literature curation

Genes (34):
- APOA1 (apolipoprotein A1)
- APOA4 (apolipoprotein A4)
- APOA5 (apolipoprotein A5)
- APOB (apolipoprotein B)
- APOC3 (apolipoprotein C3)
- APOE (apolipoprotein E)
- CD36 (CD36 molecule (CD36 blood group))
- CEL (carboxyl ester lipase)
- CES1 (carboxylesterase 1)
- CETP (cholesteryl ester transfer protein)
- CPT1A (carnitine palmitoyltransferase 1A)
- CPT1B (carnitine palmitoyltransferase 1B)
- CPT2 (carnitine palmitoyltransferase 2)
- DGAT1 (diacylglycerol O-acyltransferase 1)
- DGAT2 (diacylglycerol O-acyltransferase 2)
- LIPA (lipase A, lysosomal acid type)
- LIPC (lipase C, hepatic type)
- LIPE (lipase E, hormone sensitive type)
- LIPF (lipase F, gastric type)
- LIPG (lipase G, endothelial type)
- LPL (lipoprotein lipase)
- MGLL (monoglyceride lipase)
- MOGAT1 (monoacylglycerol O-acyltransferase 1)
- MOGAT2 (monoacylglycerol O-acyltransferase 2)
- MOGAT3 (monoacylglycerol O-acyltransferase 3)
- MTTP (microsomal triglyceride transfer protein)
- P4HB (prolyl 4-hydroxylase subunit beta)
- PLB1 (phospholipase B1)
- PNLIP (pancreatic lipase)
- PNLIPRP1 (pancreatic lipase related protein 1)
- PNLIPRP2 (pancreatic lipase related protein 2 (gene/pseudogene))
- PNPLA3 (patatin like domain 3, 1-acylglycerol-3-phosphate O-acyltransferase)
- PNPLA4 (patatin like domain 4, phospholipase and triacylglycerol lipase)
- SLC27A1 (solute carrier family 27 member 1)

Gene list: TG(24:1(15Z)/14:0/22:6(4Z,7Z,10Z,13Z,16Z,19Z))
Link: http://www.hmdb.ca/metabolites/HMDB51931
